Set: snx-1
Species: Caenorhabditis elegans
Database: WormEnrichr library PPI Hubs BioGRID 2018
Set type: interaction partners of the named gene

Genes (18):
C18E9.9, C36H8.1, ced-1, cup-2, drr-1, F17E9.5, pbs-3, R02F2.5, ret-1, rme-8, snx-1, snx-6, vps-26, vps-29, vps-35, wdfy-2, Y38C1AA.7, zip-1
